# motor neuron disease

Organism: Saccharomyces cerevisiae S288C
Source: Alliance of Genome Resources disease annotations
Evidence codes: IEA electronic annotation

A neurodegenerative disease that is located in the motor neurons.

Associated genes (8):
- GEM1 (ERMES complex Ca(2+)-binding regulatory GTPase GEM1): implicated via orthology, IEA based on Rhot1 (Mmu)
- GTT2 (glutathione transferase GTT2): implicated via orthology, IEA based on GSTT1 (Hsa)
- NMA111 (Nma111p): implicated via orthology, IEA based on HTRA2 (Hsa)
- SCS2 (phosphatidylinositol-binding protein SCS2): implicated via orthology, IEA based on Vap33 (Dme)
- SCS22 (phospholipid metabolism-regulating protein SCS22): implicated via orthology, IEA based on Vap33 (Dme)
- SOD1 (superoxide dismutase SOD1): implicated via orthology, IEA based on SOD1 (Hsa)
- SWT21 (Swt21p): implicated via orthology, IEA based on WDR79 (Dme)
- VPS54 (Vps54p): implicated via orthology, IEA based on scat (Dme)

Further genes annotated to more specific terms (62):
AAT2, ABF2, AQY1, CAT5, CCC2, CCS1, CDC48, CLN1, CLN2, CLN3, DED81, DID4, DSK2, DYN1, ERG2, FIG4, GOT1, GRS1, GRS2, HCS1, HDA1, HRP1, IKS1, LCB1, LTE1,
MET12, MET13, MIX17, MRK1, MTR4, NAM8, NHP10, NHP6A, NOP13, PBP1, PFY1, PRE7, PTP3, PUB1, RIM11, RPT3, RPT6, RTN2, SEN1, SMF1, SMF2, SMF3, SMY1, SOD2, SOR1,
SOR2, SRM1, STE13, TAD1, TUB1, TUB3, TYS1, UBA1, WRS1, XYL2, YPK9, YVC1

Identifier: DOID:231
Synonyms: familial motor neuron disease; Lower Motor Neuron Disease; motor neuron diseases; Motor System Disease; Motor System Diseases; secondary motor neuron disease
Parent terms: is a neurodegenerative disease; is a neuromuscular disease
Child terms with annotated genes: infection-induced acute-onset axonal neuropathy (1); multisystem proteinopathy (1); spinal muscular atrophy (21); MOTOR NEURON ATROPHY (49)
